COPI-coated Golgi to ER transport vesicle (GO:0030142)
Mus musculus, miEAA, GO Annotations indirect mature

microRNAs (7):
mmu-miR-17-5p, mmu-miR-15a-5p, mmu-miR-301b-3p, mmu-miR-7b-5p, mmu-miR-582-5p, mmu-miR-34b-5p, mmu-miR-5098
